Organism: Homo sapiens
Source: ChEA3 tissue library, brain
Content: genes co-expressed with the factor in samples of this tissue

Co-expressed genes (300):
RP11-618I10.1 CHST4 FASTKD2 FAM204BP SLC7A5P1 MTND2P40 KLF3P1 SGMS1 SYTL3 CEP170 RP11-1167A19.6 DUSP1 PCIF1 ZNF337 GCSHP3 RP11-157L3.6 CTC-471F3.5 ACP7 RP11-60C6.3 MTCL2 MTATP6P27 IER3IP1 PSMC4 EFNA2 CILP
CNNM3 SRCAP CKB MYT1 PRR12 RTL6 APOC4 NYNRIN RGMB SREBF2 SAP25 ZNF443 FDFT1 ANK1 RPS18P9 PRRC2B ALOX15 UBA1 CARMIL3 SLC39A11 CORO2B CCDC85C TUBB DAB1 ERGIC2
NREP RAI1 PACS2 FSTL5 FAM78B MAST2 EBP RNF123 ATN1 AL034550.1 HPRT1 DPYSL2 ZMIZ1 WASHC1 NDUFA5P3 NAV1 LLNLR-285B5.1 COX6CP17 PRRC2A CELSR2 DENND4B SH3GL2 ADD2 ADGRD1 SARM1
CPSF1 TUBB2A PTPN21 MTND5P19 DHCR24 FXYD6 HEY2 RUSC2 CLIP3 RRN3P1 UBLCP1 POLR2A SEZ6 LRRC74BNL CTB-179I1.3 ZSWIM8 TLCD3B PLXNB1 SEMA6C CLCN5 HECTD3 ZNF618 NCAM1 TRIM46 RUSF1
MASP1 RNF38 PRUNE1 BACE1 BLACE TUBA1A ZNF532 LRRC8A ARHGEF11 PILRA SH3BP5 FAM50B IGLON5 RP11-1070B7.1 TLE2 CLEC4M CTD-2134P3.2 KIF21B CSRNP2 GSK3A CHERP ZNF550 MCF2L RBM4 RP11-514P8.6
CIC PPME1 RGL4 SLC2A5 KCNC1 EPX RUBCN GATAD2B ARID1A UQCRC1 SLCO5A1 APC2 ACAP3 RBM4B NEURL4 ACO2 TAAR9 KLC2 SLC22A25 POLE ATP11A SRRM4 SEPTIN3 POM121 JARID2
NISCH KRR1P1 ATCAY TNPO2 CTC-575C13.3 TM4SF20 RP11-370B6.1 CLIP2 DAB2IP GLYAT NPIPA1 CAMTA2 FASN H1-0 SPATA31D3 GGT7 KDM2A NFIX PRR36 RP11-206L10.2 LRFN4 TOX4 STIM1 SYMPK FOXO3B
TMEM151B GPI ZC3H7B KCTD13 IRF2BP1 ELAVL4 NXPH4 RP11-927P21.12 TOM1L2 MT-CO1 EIF4G2 STMN1 CTNND1 RP11-384K6.6 TESK1 WNK2 AC009060.1 CTDSP1 TSSK6 NOVA2 CELSR3 ZNF865 POGZ TMC2 BAHCC1
MLLT11 RP11-393I23.3 GBF1 MEGF8 RP11-1029F8.1 HECTD4 MT-ND4 LRCH1 SKI CYP2D8P MAPT ATP1A3 CHRNB2 ASIC1 SETD1B HERC2P2 BSN LDB1 AC107081.1 RP1-127B20.4 RP11-599B13.9 HSD3B7 UBR4 NRXN2 RUNX1T1
GPRIN1 ATP5F1B ADGRL1 GNAZ TRIM17 GTPBP1 NECAP1 KIF1A GSE1 GAB2 IL23R SAMD14 CAMSAP3 GTF2IP4 TMEM229B TAOK2 ENO2 ZNF512B GABBR1 HNRNPUL2 ZDHHC15 PKD1P1 CDK5R1 PLA2G1B SBK1
RAPGEF1 SIN3A FAM131B PIANP OCIAD2 CNOT12 NINL CEP170B PABPC1P13 SCHIP1 DYNAP MEX3B PKD1 EGF FBXO41 CALB2 ZNF135 GRIK5 UHRF2 MAP3K10 ZNF962P JMJD7-PLA2G4B HID1 ALDOA PTPRS
GDI1 TSHZ1 PGAP1 CLSTN3 PRSS42P IQSEC1 RP11-467L19.8 GVINP2 REC8 PLD2 TUBB4A ARHGEF10L FDPSP8 CPN2 WDR6 BCR IGSF8 DCTN1 RP11-361M10.3 ABAT NR2C2 IQSEC3 APLP1 PIP5K1C DGKQ

Transcription factor: ZNF142 (zinc finger protein 142)
